inositol trisphosphate metabolic process
Canis lupus familiaris, Gene Ontology annotations

The chemical reactions and pathways involving myo-inositol phosphate, 1,2,3,4,5,6-cyclohexanehexol, with three phosphate groups attached.

Identifier: GO:0032957
Synonyms: inositol trisphosphate metabolism; IP3 metabolic process; IP3 metabolism
Parent terms: is a inositol phosphate metabolic process
Aspect: biological process
Evidence codes: IEA electronic annotation

Genes annotated directly (2):
- ITPKB (inositol-trisphosphate 3-kinase B): involved in, IEA
- ITPK1 (inositol-tetrakisphosphate 1-kinase): involved in, IEA
